PMC9246201-pone.0270669.s001.xlsx-Ark1-S1 Table The Significantly Most Up- Or Downregulated Genes In Patients With ET PV Or PMF During Treatment With rIFNα Data Set 2
Homo sapiens, Enrichr library Rummagene signatures

Study: PMC9246201
Set type: gene sets mined from supplementary tables of open-access papers
Resource: https://rummagene.com/

Labelled up (154):
PTGS1, CYBA, SIRT2, PRNP, CYGB, DEFA5, GSTP1, GTF2I, AOX1, MB, PFKP, GPI, NCF1B, PGM1, KRT1, GPX3, DEFB105A, ADH7, DGKK, SCARA3, IDH1, DUOX1, NCF1, OXR1, GSR,
CCS, TESMIN, PRPS1, SOD3, AKR1A1, GLRX, DEFB107B, MGST3, PRDX4, PRDX3, PREX1, MT2A, ALB, RNF7, FOXO1, APOE, EPHX2, ALDOA, MBL2, SELENOP, DEFB118, GSTT2B, DEFB107A, NCF1C, FTH1,
FOXO3, EPX, TTN, MPV17, TXNRD1, GPX4, MSRA, NCF2, NUDT1, DEFB103B, CAT, GCLC, IPCEF1, MGST2, DEFB103A, SRXN1, PRDX5, LPO, TP53, DEFB124, AKR1B1, SELENOS, TXNDC2, MPO, AKR1C1,
CCL5, CSDE1, SOD1, HSPA1A, FOXM1, GSTA1, PFKM, GPX1, DEFB129, G6PD, DEFB106A, GSTM3, MGST1, GSTZ1, NQO1, CYBB, TXNRD2, DEFB125, BNIP3, GSTA5, ATM, PXDN, CXCR4, STK25, GSTT1,
PRG3, DEFB105B, AKR1C3, TPO, AKR1C2, NOX4, GSTT2, GSTM4, GPX7, SGK2, CCND1, GLRX2, GPX2, DUOX2, HMOX1, GPR156, ATOX1, PDLIM1, DEFB126, OXSR1, GPX5, GSS, AKR1C4, UCP2, DEFB123,
NOS2, SOD2, ANGPTL7, MT3, PNKP, PRDX6, GSTA2, NME5, TKT, DEFB1, SQSTM1, TXN, PRDX1, ALOX12, PGD, PRDX2, DUSP1, GCLM, MT1X, DEFB119, GSTA3, DHCR24, SFTPD, DEFB106B, NQO2,
TALDO1, PRPS2, GPX8, PTGS2
